Organism: Homo sapiens
Source: Rat Genome Database Pathway Ontology annotations
Evidence codes: EXP inferred from experiment

Genes annotated directly: EXP from SMPDB (8):
ABCC10, ALDH1A1, CYP2B6, CYP2C9, CYP2D6, CYP3A4, CYP3A5, UGT1A10

Pathway: neviparine pharmacokinetics pathway
The pathway of processing - absorption, distribution, metabolism or elimination of neviparine, a reverse transcriptase inhibitor. Genetic variations can result in changes in the availability of the drug.
Identifier: PW:0001425
Parent terms: is a neviparine drug pathway
